D2HGDH (Homo sapiens): relations recorded in curated interaction databases

D2HGDH interacts with ABCF3 (BioGRID) [PMID 33961781]; ABHD10 (BioGRID) [PMID 33961781]; ANAPC1 (BioGRID) [PMID 33961781]; ANAPC7 (BioGRID) [PMID 33961781]; ANKHD1 (BioGRID) [PMID 33961781]; ANKS1A (BioGRID) [PMID 33961781]; AP1G2 (BioGRID) [PMID 33961781]; ARAP3 (BioGRID) [PMID 33961781]; ARHGEF4 (BioGRID) [PMID 33961781]; CCZ1 (BioGRID) [PMID 33961781]; CCZ1B (BioGRID) [PMID 33961781]; CD79B (IntAct/BioGRID) [PMID 28514442]; CDC23 (BioGRID) [PMID 33961781]; CDK11A (BioGRID) [PMID 33961781]; CEP97 (BioGRID) [PMID 33961781]; CHTF18 (BioGRID) [PMID 33961781]; CNOT11 (BioGRID) [PMID 33961781]; CUL7 (BioGRID) [PMID 33961781]; DDX28 (BioGRID) [PMID 33961781]; DHRS4L2 (IntAct/BioGRID) [PMID 26186194, 28514442, 33961781]; DNAAF5 (BioGRID) [PMID 33961781]; DOCK7 (BioGRID) [PMID 33961781]; EDRF1 (BioGRID) [PMID 33961781]; EIF4G2 (BioGRID) [PMID 33961781]; ERF (BioGRID) [PMID 33961781].
D2HGDH interacts with ESRP2 (BioGRID) [PMID 33961781]; ETV3 (BioGRID) [PMID 33961781]; FAHD1 (BioGRID) [PMID 33961781]; FBXL6 (BioGRID) [PMID 33961781]; FCSK (BioGRID) [PMID 33961781]; GATC (IntAct/BioGRID) [PMID 28514442]; GIGYF2 (BioGRID) [PMID 33961781]; GIT1 (BioGRID) [PMID 33961781]; GPAT2 (BioGRID) [PMID 33961781]; HAUS3 (BioGRID) [PMID 33961781]; HAUS5 (BioGRID) [PMID 33961781]; HAUS6 (BioGRID) [PMID 33961781]; HCST (BioGRID) [PMID 33961781]; HELZ (BioGRID) [PMID 33961781]; HERC1 (BioGRID) [PMID 33961781]; HNRNPH1 (BioGRID) [PMID 26760575]; HOOK2 (BioGRID) [PMID 33961781]; HPS3 (BioGRID) [PMID 33961781]; HSPA8 (BioGRID) [PMID 33961781]; HSPD1 (BioGRID) [PMID 33961781]; IFT122 (BioGRID) [PMID 33961781]; IFT140 (BioGRID) [PMID 33961781]; IKBKG (BioGRID) [PMID 33961781]; IQGAP3 (BioGRID) [PMID 33961781]; IQSEC1 (BioGRID) [PMID 33961781].
D2HGDH interacts with KIAA1671 (BioGRID) [PMID 33961781]; KIR2DS3 (BioGRID) [PMID 33961781]; LRBA (BioGRID) [PMID 33961781]; LSS (BioGRID) [PMID 33961781]; MADD (BioGRID) [PMID 33961781]; MAP3K6 (BioGRID) [PMID 33961781]; MAP4K5 (BioGRID) [PMID 35831314]; MAP7 (BioGRID) [PMID 33961781]; MEX3D (BioGRID) [PMID 33961781]; MISP (BioGRID) [PMID 33961781]; MNAT1 (BioGRID) [PMID 33961781]; MRPS24 (BioGRID) [PMID 33961781]; MTUS1 (BioGRID) [PMID 33961781]; MYL10 (BioGRID) [PMID 33961781]; NIPSNAP3A (BioGRID) [PMID 33961781]; NPRL3 (BioGRID) [PMID 33961781]; NPTN (BioGRID) [PMID 33961781]; NRGN (BioGRID) [PMID 35831314]; NUDT16 (BioGRID) [PMID 33961781]; OBI1 (BioGRID) [PMID 33961781]; ODAD2 (BioGRID) [PMID 33961781]; OXSR1 (BioGRID) [PMID 33961781]; P2RX2 (IntAct/BioGRID) [PMID 28514442]; PAN3 (BioGRID) [PMID 33961781]; PEX1 (BioGRID) [PMID 33961781].
D2HGDH interacts with PFDN5 (BioGRID) [PMID 33961781]; PIK3R2 (BioGRID) [PMID 33961781]; PLEKHG4 (BioGRID) [PMID 33961781]; PLEKHH3 (BioGRID) [PMID 33961781]; PNPLA2 (BioGRID) [PMID 33961781]; POLD1 (BioGRID) [PMID 33961781]; PPP1R13L (BioGRID) [PMID 33961781]; PRKAG1 (BioGRID) [PMID 33961781]; PTBP3 (BioGRID) [PMID 33961781]; RAB25 (IntAct) [PMID 17353931]; RAB30 (IntAct/BioGRID) [PMID 28514442, 33961781]; RAD17 (BioGRID) [PMID 33961781]; RAD50 (BioGRID) [PMID 33961781]; RFC3 (BioGRID) [PMID 33961781]; RGL3 (BioGRID) [PMID 33961781]; RGPD5 (BioGRID) [PMID 33961781]; RGPD6 (BioGRID) [PMID 33961781]; RGSL1 (BioGRID) [PMID 35831314]; RICTOR (BioGRID) [PMID 33961781]; RIPK1 (BioGRID) [PMID 33961781]; RNF123 (BioGRID) [PMID 33961781]; RNF31 (BioGRID) [PMID 33961781]; RPS6KA4 (BioGRID) [PMID 33961781]; RTEL1 (BioGRID) [PMID 33961781]; SAMD1 (BioGRID) [PMID 33961781].
D2HGDH interacts with SBF1 (BioGRID) [PMID 33961781]; SDHB (IntAct/BioGRID) [PMID 28514442, 33961781]; SHKBP1 (BioGRID) [PMID 33961781]; SLAMF1 (IntAct/BioGRID) [PMID 28514442]; SLFN5 (BioGRID) [PMID 33961781]; SMG8 (BioGRID) [PMID 33961781]; SPG11 (BioGRID) [PMID 33961781]; STK11 (IntAct/BioGRID) [PMID 25640309]; STK38 (BioGRID) [PMID 33961781]; TAF6L (BioGRID) [PMID 33961781]; TBC1D2B (BioGRID) [PMID 33961781]; TBCB (BioGRID) [PMID 26344197]; TBCD (BioGRID) [PMID 33961781]; TBK1 (BioGRID) [PMID 33961781]; TCF7L2 (BioGRID) [PMID 33961781]; TELO2 (BioGRID) [PMID 33961781]; THBS1 (BioGRID) [PMID 33961781]; THUMPD3 (BioGRID) [PMID 33961781]; TIGIT (BioGRID) [PMID 33961781]; TOP3B (BioGRID) [PMID 35748872]; TRABD (BioGRID) [PMID 33961781]; TRIM32 (BioGRID) [PMID 33961781]; TRIM67 (BioGRID) [PMID 36215168]; TRMT1 (IntAct/BioGRID) [PMID 28514442]; TRMT44 (BioGRID) [PMID 33961781].
D2HGDH interacts with TTF2 (BioGRID) [PMID 33961781]; TUBA1A (BioGRID) [PMID 33961781]; TUBA1C (BioGRID) [PMID 33961781]; TUBB (BioGRID) [PMID 33961781]; TUBGCP3 (BioGRID) [PMID 33961781]; UBXN6 (BioGRID) [PMID 33961781]; UCKL1 (BioGRID) [PMID 33961781]; VCPIP1 (BioGRID) [PMID 33961781]; VPS13B (BioGRID) [PMID 33961781]; VPS16 (BioGRID) [PMID 33961781]; VPS18 (BioGRID) [PMID 33961781]; VPS33A (BioGRID) [PMID 33961781]; VPS41 (BioGRID) [PMID 33961781]; VWA5B2 (BioGRID) [PMID 33961781]; WDR11 (BioGRID) [PMID 33961781]; WDR59 (BioGRID) [PMID 33961781]; WDR74 (BioGRID) [PMID 33961781]; YARS2 (BioGRID) [PMID 33961781]; YBEY (IntAct/BioGRID) [PMID 28514442]; ZNF462 (IntAct/BioGRID) [PMID 27705803, 28514442, 33961781]; ZSWIM8 (BioGRID) [PMID 33961781].